# Cancer cell, Lung, Primary lung cancer

Organism: Homo sapiens
Source: CellMarker 2.0
Tissue: Lung
Condition: Primary lung cancer

Marker genes (3):
- NKX2-1 (NK2 homeobox 1): reported as TTF-1; experiment (PMID 33011748)
- GATA3 (GATA binding protein 3): experiment (PMID 33011748)
- EREG (epiregulin): reported as ER; experiment (PMID 33011748)

Cell Ontology: CL:0001064
Papers: TRPS1: a highly sensitive and specific marker for breast carcinoma, especially for triple-negative breast cancer. Modern pathology : an official journal of the United States and Canadian Academy 2020 (PMID 33011748)
